Organism: Homo sapiens
Source: ChEA3 tissue library, breast
Content: genes co-expressed with the factor in samples of this tissue

Co-expressed genes (300):
ZNF583, AP4S1, ZNF843, ZNF726, FAM161A, ZBTB8B, BRDT, MRLN, CCNB3P1, SLC60A2, RP1-34L19.1, IZUMO2, SCIMP, EBPL, PPIL3, LRTOMT, TNFRSF9, RFTN2, AC019109.1, HMGB1P39, CA14, MTND2P12, MRPS17P1, ARHGAP42P5, RHBG,
AC025335.1, CH17-60O17.11, IGHVII-44-2D, MYL10, AL354828.2, ZNF554, COQ6, NICN1, AC005086.2, SCAI, CFAP68, ASB18, AGMO, ZNF556, PRR23C, AC110926.4, CHRNA7, THSD7B, RPS6P20, AKAP5, AC111200.2, RP11-339B9.1, RP11-111M22.2, ZNF566, FRMPD3,
ZNF813, RYR3, SYT15, RP11-586D19.1, RILPL2, LINC01347, PCDH11Y, AS3MT, ASPA, ATP1A4, PKNOX1, MSS51, ZNF774, BNIP3P28, HINFP, LILRA5, SLC27A5, CTC-281F24.3, ZNF716, PSPN, ZNF724, DDX50P1, IDO2, ANXA13, ZNF383,
OR7D2, DUSP28, ZNF283, TRMT9B, KCNA7, LRRC57, RP11-231P20.2, ZNF713, SLC26A8, WHAMM, SCN3B, TMEM116, NOS1, USP17L9P, ARHGAP42P4, NMNAT1, TLL2, SAG, LRRC74B, EFCAB11, DRAXIN, C2orf92, MORN3, APOBEC3D, IZUMO1,
MAST1, CRX, ZBTB25, SNX29P2, MS4A10, RP11-687F6.4, CTD-2651B20.5, RP11-466F5.6, AC005176.2, GEMIN6, ZNF543, GIPR, LRRTM4, ART4, FAM153CP, POLR3K, RP11-124D2.7, ZNF793, FAM90A24, ZNF674, CA5A, METTL2B, TCEANC2, ZNF675, HYKK,
GPR82, RP1-296G17.3, RP11-266L9.1, HSPE1P10, CACNA1G, RNF125, AIRE, GMEB1, RP11-266I3.1, USP17L11, RPL3P11, SUN3, RP11-58E21.1, ZNF850, AC156455.2, RASGRP3, RP11-646I6.3, CFAP221, GTF2IP7, LRRC2, ZNF665, TMEM236, TCF23, RP11-820K3.3, KIR3DX1,
DHODH, AICDA, MTCO1P25, ZBTB8A, ZRANB3, PAPOLG, OR51E2, RP11-169L17.3, ZNF90P3, DGKB, PLCXD1, ZNF835, RP11-791G16.2, GLB1L, RP11-597D13.7, C5AR2, ACBD7, SLC24A4, NLRP12, RP11-208P4.1, RASGRP4, RP11-432M8.5, OTUD4P1, RP11-2I17.1, FGF22,
RP11-444E17.6, BSND, FBXL18, RP1-95L4.3, USP17L15, RPS6KA5, RASEF, MEIOC, TCEANC, CCDC150, TLCD3B, AP006285.1, AP006285.2, SLC36A2, RP1L1, ZNF765, TRMT10B, FTLP6, LY6G5B, SLC16A10, ZNF429, ZNF891, TYW5, KIF6, NEXMIF,
OR1AB1P, IL12RB1, UQCRHL, C3orf70, LRRC37A5P, CRIPTO, CEP19, MISO1, ZNF273, RP11-15G8.1, BST1, SLC22A25, OTUD6A, CTD-3088G3.8, CRPPA, ZNF737, ATCAY, XAGE5, TNIP3, EIF1AY, ZNF738, CCDC62, LRMDA, ZIK1P1, ZNF345,
MKRN9P, USP17L16P, TMEM266, ZNF684, RP13-198D9.4, SFI1, WDR73, SCN2B, KCNJ14, USP17L2, C2orf81, CTD-2521M24.4, MANSC1, MCF2L2, CTD-2006C1.13, CASP16P, OLA1P3, MTFMT, FAM90A2P, FAM153B, EFHC1, CNBD2, GUSBP5, IHO1, RP11-252A24.2,
ZNF85, ZNF490, CA5B, RP11-321E2.2, AL354828.1, LCTL, CCDC81, FAM227A, RP11-730A19.5, ZNF69, THAP6, ZNF483, ANKRD45, PLA2G4D, SPMIP8, CDHR4, LRRC49, SLC7A14, FCRL2, WDR31, TMEM132B, NANOG, DNAH9, UGT3A1, DUX4L32,
MST1L, PMCHL1, ABCB5, METTL6, SEC14L6, SLC25A34, USP17L7, DPY19L2P2, MSANTD1, NPFFR1, VNN3P, GABPB2, ABHD1, CFAP52, ZNF660, SPATA31C1, ZNF506, BCL2L15, DDX25, PRDM7, NPAP1, SVOP, FAM221A, FRMPD2, ZNF225

Transcription factor: ZNF620 (zinc finger protein 620)
